negative regulation of protein localization to plasma membrane
Rattus norvegicus, Gene Ontology annotations

Any process that stops, prevents or reduces the frequency, rate or extent of protein localization to plasma membrane.

Identifier: GO:1903077
Synonyms: down regulation of protein localisation in plasma membrane; down regulation of protein localization in plasma membrane; down regulation of protein localization to plasma membrane; down-regulation of protein localisation in plasma membrane; down-regulation of protein localization in plasma membrane; down-regulation of protein localization to plasma membrane
Parent terms: is a regulation of protein localization to plasma membrane; is a negative regulation of protein localization to cell periphery; is a negative regulation of protein localization to membrane
Regulates: negatively regulates protein localization to plasma membrane
Child terms with annotated genes: negative regulation of Golgi to plasma membrane protein transport (6); negative regulation of endosome to plasma membrane protein transport (1)
Aspect: biological process
Evidence codes: IDA direct assay; IEA electronic annotation; IMP mutant phenotype; ISO sequence orthology; ISS sequence or structural similarity

Genes annotated directly (4):
- Mest (mesoderm specific transcript): involved in, ISS; ISO
- Ngdn (neuroguidin): involved in, IMP PMID:23678131
- Wnk1 (WNK lysine deficient protein kinase 1): involved in, IDA (has input UniProtKB:Q7LBE3) PMID:17673510
- Wnk4 (WNK lysine deficient protein kinase 4): involved in, ISS; IEA; ISO

Genes annotated directly: involved in, ISO (12):
Picalm, Sfn, Cltc, Tmem59, Rhoq, Mrap, Gbp1, Grm1, Bcl2l1, Lrrc15, Numb, Pid1

Genes annotated directly: involved in, IEA; ISO (8):
- Abi3 (ABI family, member 3)
- Ap2m1 (adaptor related protein complex 2 subunit mu 1)
- Dab2 (DAB adaptor protein 2)
- Mrap2 (melanocortin 2 receptor accessory protein 2)
- Ppp2r5a (protein phosphatase 2, regulatory subunit B', alpha)
- Tgfb1 (transforming growth factor, beta 1)
- Tmbim1 (transmembrane BAX inhibitor motif containing 1)
- Wnk3 (WNK lysine deficient protein kinase 3)

Genes annotated directly: acts upstream of or within, ISO (5):
- Tmed2 (transmembrane p24 trafficking protein 2)
- Hectd1 (HECT domain E3 ubiquitin protein ligase 1)
- Ppfia1 (PPFI scaffold protein A1)
- Lypd1 (Ly6/Plaur domain containing 1)
- Cdh1 (cadherin 1)

Further genes annotated to more specific terms (6):
- Pkdcc (protein kinase domain containing, cytoplasmic)
- Lyplal1 (lysophospholipase-like 1)
- Anxa13 (annexin A13)
- Csk (C-terminal Src kinase)
- Lypla1 (lysophospholipase 1)
- Aldh7a1 (aldehyde dehydrogenase 7 family, member A1)
